Gene list: DENND4C
Species: Homo sapiens
Database: Harmonizome dataset Pathway Commons Protein-Protein Interactions
Description: DENN/MADD domain containing 4C.  (NCBI Entrez Gene Database, 55667)
Link: http://www.ncbi.nlm.nih.gov/gene/55667
Set type: interacting protein
Association: protein-protein associations from low-throughput or high-throughput protein-protein interaction data
Measurement: association by data aggregation

Genes (139):
- KLC2 (kinesin light chain 2)
- NF1 (neurofibromin 1)
- TSC2 (TSC complex subunit 2)
- SAMD4A (sterile alpha motif domain containing 4A)
- RAB11FIP1 (RAB11 family interacting protein 1)
- MAP2K2 (mitogen-activated protein kinase kinase 2)
- CDK17 (cyclin dependent kinase 17)
- YWHAQ (tyrosine 3-monooxygenase/tryptophan 5-monooxygenase activation protein theta)
- GAPVD1 (GTPase activating protein and VPS9 domains 1)
- SORBS1 (sorbin and SH3 domain containing 1)
- EDC3 (enhancer of mRNA decapping 3)
- KIF1B (kinesin family member 1B)
- TBC1D22B (TBC1 domain family member 22B)
- YWHAB (tyrosine 3-monooxygenase/tryptophan 5-monooxygenase activation protein beta)
- HDAC7 (histone deacetylase 7)
- DENND4A (DENN domain containing 4A)
- HDAC4 (histone deacetylase 4)
- NCKAP1 (NCK associated protein 1)
- BLTP3B (bridge-like lipid transfer protein family member 3B)
- USP8 (ubiquitin specific peptidase 8)
- TBC1D4 (TBC1 domain family member 4)
- RICTOR (RPTOR independent companion of MTOR complex 2)
- RAPGEF6 (Rap guanine nucleotide exchange factor 6)
- MAST2 (microtubule associated serine/threonine kinase 2)
- PI4KB (phosphatidylinositol 4-kinase beta)
- LARP1 (La ribonucleoprotein 1, translational regulator)
- RTKN (rhotekin)
- R3HDM1 (R3H domain containing 1)
- RALGPS2 (Ral GEF with PH domain and SH3 binding motif 2)
- ARAF (A-Raf proto-oncogene, serine/threonine kinase)
- KIAA0930 (KIAA0930)
- CAMKK1 (calcium/calmodulin dependent protein kinase kinase 1)
- STK3 (serine/threonine kinase 3)
- TPD52L1 (TPD52 like 1)
- BAIAP2 (BAR/IMD domain containing adaptor protein 2)
- CDK16 (cyclin dependent kinase 16)
- SORBS2 (sorbin and SH3 domain containing 2)
- GIGYF1 (GRB10 interacting GYF protein 1)
- HGS (hepatocyte growth factor-regulated tyrosine kinase substrate)
- CCDC6 (coiled-coil domain containing 6)
- CEP170B (centrosomal protein 170B)
- NELFB (negative elongation factor complex member B)
- SHKBP1 (SH3KBP1 binding protein 1)
- CBL (Cbl proto-oncogene)
- PTPN14 (protein tyrosine phosphatase non-receptor type 14)
- MTMR12 (myotubularin related protein 12)
- VPS33B (VPS33B late endosome and lysosome associated)
- HDAC5 (histone deacetylase 5)
- NADK (NAD kinase)
- CYFIP2 (cytoplasmic FMR1 interacting protein 2)
- LIMA1 (LIM domain and actin binding 1)
- KLC4 (kinesin light chain 4)
- KSR1 (kinase suppressor of ras 1)
- YWHAH (tyrosine 3-monooxygenase/tryptophan 5-monooxygenase activation protein eta)
- EPB41L3 (erythrocyte membrane protein band 4.1 like 3)
- RAB11FIP2 (RAB11 family interacting protein 2)
- PAK4 (p21 (RAC1) activated kinase 4)
- ZCCHC8 (zinc finger CCHC-type containing 8)
- SHROOM3 (shroom family member 3)
- PPP2R5D (protein phosphatase 2 regulatory subunit B'delta)
- FOXO3 (forkhead box O3)
- NCKIPSD (NCK interacting protein with SH3 domain)
- CLASP1 (cytoplasmic linker associated protein 1)
- KIAA1671 (KIAA1671)
- SRGAP2 (SLIT-ROBO Rho GTPase activating protein 2)
- SH3PXD2A (SH3 and PX domains 2A)
- USP54 (ubiquitin specific peptidase 54)
- BAD (BCL2 associated agonist of cell death)
- IRS4 (insulin receptor substrate 4)
- PTPN13 (protein tyrosine phosphatase non-receptor type 13)
- R3HDM2 (R3H domain containing 2)
- DENND1A (DENN domain containing 1A)
- CLASP2 (cytoplasmic linker associated protein 2)
- DOCK11 (dedicator of cytokinesis 11)
- PIK3C2A (phosphatidylinositol-4-phosphate 3-kinase catalytic subunit type 2 alpha)
- GRIP1 (glutamate receptor interacting protein 1)
- GIGYF2 (GRB10 interacting GYF protein 2)
- STAM (signal transducing adaptor molecule)
- DMTN (dematin actin binding protein)
- CDC25C (cell division cycle 25C)
- SACK1B (scaffolding CK1 anchoring protein B)
- BRAF (B-Raf proto-oncogene, serine/threonine kinase)
- PLEKHA5 (pleckstrin homology domain containing A5)
- MAP2K1 (mitogen-activated protein kinase kinase 1)
- TBC1D22A (TBC1 domain family member 22A)
- CDC42EP1 (CDC42 effector protein 1)
- TTC28 (tetratricopeptide repeat domain 28)
- CRTC3 (CREB regulated transcription coactivator 3)
- YWHAG (tyrosine 3-monooxygenase/tryptophan 5-monooxygenase activation protein gamma)
- PLEKHA7 (pleckstrin homology domain containing A7)
- TANC2 (tetratricopeptide repeat, ankyrin repeat and coiled-coil containing 2)
- YWHAZ (tyrosine 3-monooxygenase/tryptophan 5-monooxygenase activation protein zeta)
- SH3RF1 (SH3 domain containing ring finger 1)
- KIF1C (kinesin family member 1C)
- SH3RF3 (SH3 domain containing ring finger 3)
- CEP170 (centrosomal protein 170)
- LMO7 (LIM domain 7)
- EIF4E2 (eukaryotic translation initiation factor 4E family member 2)
- PPFIA1 (PPFI scaffold protein A1)
- RASAL2 (RAS protein activator like 2)
- YWHAE (tyrosine 3-monooxygenase/tryptophan 5-monooxygenase activation protein epsilon)
- UBC (ubiquitin C)
- CDK18 (cyclin dependent kinase 18)
- IRS2 (insulin receptor substrate 2)
- EXO1 (exonuclease 1)
- PHLDB2 (pleckstrin homology like domain family B member 2)
- TRIM32 (tripartite motif containing 32)
- CRTC2 (CREB regulated transcription coactivator 2)
- NAV1 (neuron navigator 1)
- PUM1 (pumilio RNA binding family member 1)
- PPM1H (protein phosphatase, Mg2+/Mn2+ dependent 1H)
- DDX6 (DEAD-box helicase 6)
- SIPA1L3 (signal induced proliferation associated 1 like 3)
- PARP8 (poly(ADP-ribose) polymerase family member 8)
- AMPD2 (adenosine monophosphate deaminase 2)
- WNK1 (WNK lysine deficient protein kinase 1)
- LUZP1 (leucine zipper protein 1)
- TBC1D5 (TBC1 domain family member 5)
- ABLIM1 (actin binding LIM protein 1)
- PFKFB2 (6-phosphofructo-2-kinase/fructose-2,6-biphosphatase 2)
- ARHGEF2 (Rho/Rac guanine nucleotide exchange factor 2)
- VIPAS39 (VPS33B interacting protein, apical-basolateral polarity regulator, spe-39 homolog)
- TP53BP2 (tumor protein p53 binding protein 2)
- MTREX (Mtr4 exosome RNA helicase)
- RAF1 (Raf-1 proto-oncogene, serine/threonine kinase)
- SAMD4B (sterile alpha motif domain containing 4B)
- REEP4 (receptor accessory protein 4)
- AGAP3 (ArfGAP with GTPase domain, ankyrin repeat and PH domain 3)
- NELFA (negative elongation factor complex member A)
- PPFIBP1 (PPFIB scaffold protein 1)
- MARK2 (microtubule affinity regulating kinase 2)
- PKP2 (plakophilin 2)
- GARRE1 (granule associated Rac and RHOG effector 1)
- TBC1D1 (TBC1 domain family member 1)
- CYLD (CYLD lysine 63 deubiquitinase)
- ZFP36L2 (ZFP36 like 2 zinc finger CCCH-type)
- MAP3K2 (mitogen-activated protein kinase kinase kinase 2)
- MARK3 (microtubule affinity regulating kinase 3)
- MARK1 (microtubule affinity regulating kinase 1)
